Organism: Mus musculus
Source: Mouse Genome Informatics, Mammalian Phenotype annotations of single-gene genotypes

Genes whose perturbation gives this phenotype (1):
- Ece1 (endothelin converting enzyme 1): Ece1<tm1Reh>/Ece1<tm1Reh> PMID:9449665

Phenotype: persistent cervical thymus
the solid lobe of the thymus fails to descend to the mediastinum
Identifier: MP:0010722
Synonyms: undescended cervical thymus
Parent terms: is a abnormal thymus development
